Organism: Homo sapiens
Source: ChEA3 tissue library, fibroblast
Content: genes co-expressed with the factor in samples of this tissue

Co-expressed genes (300):
PGBD4, RSRC1, SULT1A1, C16orf54, TRIM72, LRRC37A, EFR3B, ZNF333, ZNF268, BCDIN3D, MTHFD2P1, SCUBE1, DCUN1D3, DPP6, HMGN1P14, LLNLF-187D8.1, U2AF1L4, CNR2, ZNF652, FMR1, MIA2, RP5-994D16.11, CFAP157, ZSWIM1, PCDHB1,
ZNF578, PDE11A, GPATCH2, ZDHHC15, CCNC, TIMM50, GPR35, PPM1N, MARVELD3, PPIL6, CELF4, PCDH17, KIAA1210, ZNF397, USF1, DAW1, CNKSR2, RP11-113I24.1, SUZ12P1, STRIP2, PTGIR, RHD, ELAVL3, GPR85, HAUS5,
GRM3, FGF8, DNASE1, RP11-93O17.2, MPZL3, LANCL3, ADNP, GPLD1, RP11-473P24.2, CD226, KCNMB1, FBXL17, TOX4, PER2, RP11-43P5.1, TRIM41, BTBD7P1, SLC26A4, MS4A2, STK31, KCNJ3, KLHL30, MYOG, ZNF527, RP11-451G4.2,
SPATA4, FGF18, SYT14, HIF3A, GDPGP1, SPATA17, ERCC4, SRGAP2B, TIPE1, ANKRD13D, ARID3A, CCR4, CD3G, ZNF70, ZNF891, XKR4, EMX2, AMER3, LTB4R, PCDH9, H2BC26, RAB12, SLITRK4, TIAL1, TNFRSF13C,
ZNF66, MOGAT3, HNRNPA1P54, ZBTB20, FBXO48, SLC25A48, CACNA1A, ZNF546, TTC39C, RP11-334E6.2, EMP2, SERAC1, ZNG1E, NMD3, RAD51C, RPS3AP46, PAK3, CDKL1, KLHL33, PIGX, FAM76A, RGS9, TNFRSF25, UBTFL9, SHOX,
LMO3, RP11-503N18.5, GPALPP1, KLLN, RSKR, MDGA2, ZNF100, ALG14, MRPS23, PDGFA, MON1B, WNT3, SFI1, AC000367.1, RPGRIP1, C10orf67, EFCAB11, CTD-2369P2.10, RNASEH2B, CACNA1D, ARHGEF26, ITGAX, PRCP, STXBP4, AC091493.1,
SLC30A7, LRRC4C, DENND4A, PIAS2, BPNT1, ADH6, METTL16, ZNF26, FAM184B, DAAM1, HOMER2, COA6, NEUROD1, ERBB3, ACSF3, GRIN2A, RP11-44M6.3, EYA1, ICA1L, STARD9, CRPPA, FFAR2, ZNF320, PAX5, ANKS1B,
KXD1, RP11-354K4.1, ZNF280B, SRCIN1, HLA-DQA1, FAM110B, ZNF506, SLC29A4, LIPH, HNRNPA1P40, LYPD4, CARD8, GCM1, AC073055.2, KCNJ15, PCNX2, ZNF570, CHST5, SENP2, ELAPOR1, CADPS, RAB2B, MIX23, CDKAL1, AC083899.1,
IL5RA, TRIM38, NIFKP4, TTC7B, SHROOM1, KBTBD7, CDC42SE2, CELF5, LGI1, DCLRE1C, NOG, MEMO1, STAG2, NKX3-1, CD47, MIR1915HG, SDC3, TRPM4, ZNF414, NOCT, RREB1, RBM22P2, RP1-34L19.1, BROX, SLITRK5,
HTATSF1P1, MIGA1, MYH7B, ZBTB25, FAM234B, CACNA1E, RBFOX3, RAD52, GJD2, PLD5, COL19A1, ABC7-42418200C9.1, CAMK2B, NOX4, SAMD12, SLC3A1, PPARA, BTBD9, OPRK1, RUNX3, MMACHC, ZC2HC1C, COMMD4, NHLRC2, PAX1,
TNIP3, TNRC6B, RBM23, KIN, CCDC180, RP11-111M22.2, METTL2A, INTS6, PTAFR, ZNF200, RP11-154D6.2, RNF122, MS4A10, POU2F3, CYCSP35, DPF3, CCNDBP1, ZYG11A, VAMP2, HINT3, BTN3A2, FGF12, ITPRIPL1, ZNF778, NEK5,
PLEKHA3, MIMS1, ZNF284, RP11-10O17.1, ZNF483, CACNG2, RP4-569D19.5, TMEM68, CADM2, MYO9A, ANKS4B, RP11-38O23.4, SRSF4, SP110, CEP152, HDHD3, MAFF, GPR83, BAG4, GCNT3, MEIOC, GPR157, SLC35F1, MGAT4C, RRN3P3

Transcription factor: DR1 (down-regulator of transcription 1)
